Cell type: Natural killer cell, Adipose tissue
Species: Homo sapiens
Database: CellMarker 2.0
Cell Ontology: CL:0000623
Papers: Conversion of adipose-derived stem cells into natural killer-like cells with anti-tumor activities in nude mice. PloS one 2014 (PMID 25162225) | Spatial mapping reveals human adipocyte subpopulations with distinct sensitivities to insulin. Cell metabolism 2021 (PMID 34380013)
Tissue: Adipose tissue
Condition: normal

Marker genes (9):
- GNLY (granulysin): experiment (PMID 34380013)
- KLRD1 (killer cell lectin like receptor D1): reported as CD94; experiment (PMID 25162225)
- NKG7 (natural killer cell granule protein 7): experiment (PMID 34380013)
- CD158: experiment (PMID 25162225)
- NCAM1 (neural cell adhesion molecule 1): reported as CD56; experiment (PMID 25162225)
- NCR1 (natural cytotoxicity triggering receptor 1): reported as NKP46; experiment (PMID 25162225)
- FASLG (Fas ligand): reported as FASL; experiment (PMID 25162225)
- FCGR3A (Fc gamma receptor IIIa): reported as CD16; experiment (PMID 25162225)
- KLRK1 (killer cell lectin like receptor K1): reported as CD314; experiment (PMID 25162225)
